URAVR
Caenorhabditis elegans, Alliance of Genome Resources curated wild-type expression

Ring motor neuron

Identifier: WBbt:0004934
Parent terms: is a URA; is a head neuron; part of anterior ganglion (post)

Genes expressed here (41):
- ace-3 (Carboxylic ester hydrolase): (Nematoda Life Stage, in situ reporter) PMID:26705699
- ace-4 (Carboxylic ester hydrolase): (Nematoda Life Stage, in situ reporter) PMID:26705699
- acr-2 (Acetylcholine receptor subunit beta-type acr-2): (Nematoda Life Stage, in situ reporter) PMID:33378642
- acr-5 (Acetylcholine receptor subunit alpha-type acr-5): (Nematoda Life Stage, in situ reporter) PMID:33378642
- ceh-100 (Homeobox domain-containing protein): (L4 larva Ce, expression assay) PMID:32814896
- ceh-21 (Homeobox protein ceh-21): (L4 larva Ce, in situ reporter) PMID:32814896
- ceh-30 (Homeobox protein ceh-30): (L4 larva Ce, in situ reporter) PMID:32814896
- ceh-31 (Homeobox protein ceh-31): (L4 larva Ce, in situ reporter) PMID:32814896
- ceh-38 (Homeobox protein ceh-38;One cut domain family member): (L4 larva Ce, in situ reporter) PMID:32814896
- ceh-39 (Homeobox protein ceh-39): (L4 larva Ce, in situ reporter) PMID:32814896
- ceh-41 (Homeobox domain-containing protein): (L4 larva Ce, in situ reporter) PMID:32814896
- ceh-44 (Homeobox protein cut-like ceh-44): (L4 larva Ce, expression assay) PMID:32814896
- ceh-48 (One cut domain family member): (L4 larva Ce, in situ reporter) PMID:32814896
- ceh-58 (Homeobox domain-containing protein): (L4 larva Ce, expression assay) PMID:32814896
- ceh-74 (Homeobox domain-containing protein): (L4 larva Ce, in situ reporter) PMID:32814896
- ceh-82 (Homeobox domain-containing protein): (L4 larva Ce, in situ reporter) PMID:32814896
- ceh-88 (Homeobox domain-containing protein): (L4 larva Ce, in situ reporter) PMID:32814896
- ceh-89 (Homeodomain-only protein): (L4 larva Ce, expression assay) PMID:32814896
- cfi-1 (AT-rich interactive domain-containing protein cfi-1): (Nematoda Life Stage, immunohistochemistry) PMID:11959845
- cho-1 (High-affinity choline transporter 1): (Nematoda Life Stage, in situ reporter) PMID:26705699
- daf-9 (3-ketosteroid oxygenase;Cytochrome P450): (Nematoda Life Stage, in situ reporter) PMID:11740945; (Nematoda Life Stage, in situ reporter) PMID:11782415
- dop-6 (G-protein coupled receptors family 1 profile domain-containing protein): (Nematoda Life Stage, in situ reporter) PMID:33378642; (Nematoda Life Stage, in situ reporter) PMID:27984591
- exc-7 (RRM domain-containing protein): (newly molted young adult hermaphrodite Ce, expression assay) PMID:32550450
- flp-21 (GLGPRPLRF-amide): (Nematoda Life Stage, in situ reporter) PMID:14555955; (Nematoda Life Stage, in situ reporter) PMID:28143932; 1 more
- flp-22 (SPSAKWMRF-amide 3): (Nematoda Life Stage, in situ reporter) PMID:15236235
- flp-32 (FMRF-Like Peptide): (Nematoda Life Stage, in situ reporter) PMID:33378642
- frpr-18 (FMRFamide peptide receptor frpr-18): (Nematoda Life Stage, in situ reporter) PMID:27585848
- glr-4 (GLutamate Receptor family (AMPA)): (Nematoda Life Stage, in situ reporter) PMID:11222641; (Nematoda Life Stage, in situ reporter) PMID:33378642
- glr-5 (GLutamate Receptor family (AMPA)): (Nematoda Life Stage, in situ reporter) PMID:11222641
- glr-8 (Ionotropic glutamate receptor L-glutamate and glycine-binding domain-containing protein): (Nematoda Life Stage, in situ reporter) PMID:33378642
- lgc-38 (Gamma-aminobutyric acid receptor subunit beta): (Nematoda Life Stage, in situ reporter) PMID:27740909
- lim-7 (LIM/homeobox protein lim-7): (Nematoda Life Stage, in situ reporter) PMID:19116151
- lin-41 (Protein lin-41): (Nematoda Life Stage, expression assay) PMID:35622497
- nlg-1 (Carboxylesterase type B domain-containing protein;Neuroligin-1): (Nematoda Life Stage, in situ reporter) PMID:20083577; (Nematoda Life Stage, in situ reporter) PMID:21611156
- ocr-2 (Ion transport domain-containing protein): (Nematoda Life Stage, in situ reporter) PMID:33378642
- sox-2 (HMG box domain-containing protein;Transcription factor sox-2): (Nematoda Life Stage, in situ reporter) PMID:26341465; (Nematoda Life Stage, RNA in situ) PMID:26153233
- srh-15 (Serpentine Receptor, class H): (Nematoda Life Stage, in situ reporter) PMID:33378642
- unc-17 (Vesicular acetylcholine transporter unc-17): (Nematoda Life Stage, in situ reporter) PMID:26705699; (Nematoda Life Stage, in situ reporter) PMID:33378642
- unc-7 (Innexin;Innexin unc-7): (Nematoda Life Stage, in situ reporter) PMID:19621339
- unc-86 (Transcription factor unc-86): (Nematoda Life Stage, immunohistochemistry) PMID:2257628; (L4 larva Ce, expression assay) PMID:32814896; 1 more
- unc-9 (Innexin;Innexin unc-9): (Nematoda Life Stage, in situ reporter) PMID:19621339
